Organism: Drosophila melanogaster
Source: Gene Ontology annotations
Aspect: biological process
Evidence codes: IMP mutant phenotype

Genes annotated directly (1):
- Exd2 (Exonuclease 3'-5' domain-containing 2): involved in, IMP PMID:29335528

GO term: positive regulation of formation of translation preinitiation complex
Any process that activates or increases the frequency, rate or extent of formation of translation preinitiation complex.
Identifier: GO:1901195
Synonyms: activation of formation of translation pre-initiation complex; activation of translation preinitiation complex assembly; positive regulation of formation of translation pre-initiation complex; positive regulation of translation preinitiation complex assembly; up regulation of formation of translation pre-initiation complex; up regulation of formation of translation preinitiation complex
Parent terms: is a positive regulation of protein-containing complex assembly; is a regulation of formation of translation preinitiation complex
Regulates: positively regulates formation of translation preinitiation complex
